Organism: Arabidopsis thaliana
Source: Gene Ontology annotations
Aspect: cellular component
Evidence codes: IDA direct assay; IMP mutant phenotype

Genes annotated directly (3):
- EDR1 (Protein kinase superfamily protein): located in, IDA PMID:21343429
- HAP13 (Clathrin adaptor complexes medium subunit family protein): located in, IMP PMID:23733933
- VHA-A1 (vacuolar proton ATPase A1): located in, IDA PMID:16461582

Further genes annotated to more specific terms (12):
AP19, AT1G10730, AT1G60070, AT2G20760, AT3G08530, AT3G11130, AT3G51890, AT4G11380, AT4G23460, AT4G35410, CLC2, GAMMA-ADAPTIN 1

GO term: trans-Golgi network transport vesicle membrane
The lipid bilayer surrounding a vesicle transporting substances between the trans-Golgi network and other parts of the cell.
Identifier: GO:0012510
Synonyms: TGN transport vesicle membrane; trans-Golgi network constitutive secretory pathway transport vesicle membrane
Parent terms: is a transport vesicle membrane; is a Golgi-associated vesicle membrane; is a clathrin-coated vesicle membrane; part of trans-Golgi network transport vesicle
Child terms with annotated genes: clathrin coat of trans-Golgi network vesicle (13)
